PMC3470785-NIHMS377161-supplement-3.pdf-155-BARHL2 BARHL2
Homo sapiens, Enrichr library Rummagene transcription factors

Study: PMC3470785
Set type: gene sets mined from supplementary tables of open-access papers
Resource: https://rummagene.com/

Genes (39):
ABCA5, AK2, CD300LB, CDKN2A, CDKN2B, COPG2, CTSZ, DCTN1, DCTN3, EHD4, ETAA1, FEZF2, FGFRL1, GRB10, HES1, HOXA13, IL20RB, LGALS4, LILRA5, MUC1, NUDT4, NXPH3, OCIAD1, PEBP1, PGK2,
PITPNM2, PPP2R2A, PTP4A2, PYGB, RHCE, RHD, RNH1, SHC1, SOCS5, SOX9, TMPRSS11B, TSPAN6, TTLL12, ZNF236
